# rno05414 Dilated cardiomyopathy

Organism: Rattus norvegicus
Source: miEAA, miRWalk Pathways mature

microRNAs (10):
- rno-miR-29c-3p
- rno-miR-328a-3p
- rno-miR-320-3p
- rno-miR-124-3p
- rno-miR-21-5p
- rno-miR-206-3p
- rno-miR-1-3p
- rno-miR-29b-3p
- rno-miR-338-3p
- rno-miR-293-5p
